parathyroid hormone signaling pathway
Rattus norvegicus, Rat Genome Database Pathway Ontology annotations

Parathyroid hormone (PTH) signaling is important for calcium and phosphate homeostasis in bone and kidney. It acts to increase the concentration of calcium in the blood, has both anabolic and catabolic effects in the bone and regulates calcium and phosphate reabsorption in the kidney. It also plays important roles in vitamin D metabolism.

Identifier: PW:0001135
Parent terms: is a parathyroid hormone family signaling pathway; part of calcium homeostasis pathway; part of phosphate homeostasis pathway
Evidence codes: IDA direct assay; ISO sequence orthology

Genes annotated directly (8):
- Arrb1 (arrestin, beta 1): ISO PMID:20703892
- Arrb2 (arrestin, beta 2): ISO PMID:20703892
- Ezr (ezrin): ISO PMID:21777186
- Grk2 (G protein-coupled receptor kinase 2): ISO PMID:19395963
- Nherf1 (NHERF family PDZ scaffold protein 1): ISO PMID:21777186
- Nherf2 (NHERF family PDZ scaffold protein 2): ISO PMID:21777186
- Pth (parathyroid hormone): IDA PMID:9054374; ISO PMID:19395963; ISO PMID:21777186
- Pth1r (parathyroid hormone 1 receptor): IDA PMID:9054374; ISO PMID:19395963; ISO PMID:20703892; 1 more
